# senescence-associated heterochromatin focus (GO:0035985)

Organism: Rattus norvegicus
Source: miEAA, GO Annotations indirect mature

microRNAs (1):
rno-let-7d-3p
